blindness
Rattus norvegicus, Rat Genome Database disease ontology annotations

An eye disease characterized by a lack or loss of vision.

Identifier: DOID:1432
Synonyms: acquired blindness; amauroses; amaurosis; complete blindness; hysterical blindness; legal blindness
Parent terms: is a eye disease; is a Vision Disorders
Child terms with annotated genes: Norrie disease (3); cortical blindness (1); color blindness (15); Amaurosis Fugax (2); Deaf-Blind Disorders (41); Webb-Dattani Syndrome (1); Hemianopsia (3)
Evidence codes: IAGP association of genotype and phenotype; ISO sequence orthology; ISS sequence or structural similarity

Genes annotated directly (33):
- Aipl1 (AIP like 1 HSP90 co-chaperone): susceptibility, ISO PMID:10873396
- Alms1 (ALMS1, centrosome and basal body associated protein): ISO from ClinVar PMID:17594715
- Aqp4 (aquaporin 4): ISO PMID:17702782
- Atic (5-aminoimidazole-4-carboxamide ribonucleotide formyltransferase/IMP cyclohydrolase): ISO from CTD PMID:15114530
- Cep290 (centrosomal protein 290): ISO from ClinVar PMID:16909394
- Col2a1 (collagen type II alpha 1 chain): ISO from ClinVar PMID:25741868
- Col4a1 (collagen type IV alpha 1 chain): ISO from ClinVar PMID:17078022
- Efemp1 (EGF-like fibulin extracellular matrix protein 1): ISO from ClinVar PMID:25741868
- Gja8 (gap junction protein, alpha 8): ISO from ClinVar PMID:23832966
- Gria3 (glutamate ionotropic receptor AMPA type subunit 3): ISO from ClinVar PMID:20716669
- Hexa (hexosaminidase subunit alpha): ISO from ClinVar PMID:10083731
- Lca5 (lebercilin LCA5): ISO from CTD PMID:17546029
- Lrba (LPS responsive beige-like anchor protein): ISO from ClinVar PMID:25741868
- mt-Nd6 (NADH dehydrogenase 6, mitochondrial): ISO from ClinVar PMID:25741868
- Myo15a (myosin XVA): IAGP PMID:21479269 | induces, IAGP PMID:21479269
- Myo15a<ci2>: IAGP PMID:21479269
- Ndufaf8 (NADH:ubiquinone oxidoreductase complex assembly factor 8): ISO from ClinVar PMID:25741868
- Nmnat1 (nicotinamide nucleotide adenylyltransferase 1): ISO from ClinVar PMID:20301475
- Nptn (neuroplastin): ISO from ClinVar PMID:25741868
- Pex6 (peroxisomal biogenesis factor 6): ISO from ClinVar PMID:15542397
- Pmpca (peptidase, mitochondrial processing subunit alpha): ISO from ClinVar
- Rho (rhodopsin): ISO from ClinVar PMID:10967073
- Rpe65 (retinoid isomerohydrolase RPE65): ISO from CTD PMID:16150724
- Rtn4ip1 (reticulon 4 interacting protein 1): ISO from ClinVar PMID:25741868
- Slc35a2 (solute carrier family 35 member A2): ISO from ClinVar
- Slc7a14 (solute carrier family 7, member 14): ISS from MouseDO
- Taf1 (TATA-box binding protein associated factor 1): ISO from ClinVar
- Tbck (TBC1 domain containing kinase): ISO from ClinVar PMID:16199547
- Tubb2b (tubulin, beta 2B class IIb): ISO from ClinVar PMID:22591407
- Vegfa (vascular endothelial growth factor A): ISO PMID:23093773
- Vsx2 (visual system homeobox 2): susceptibility, ISO PMID:10932181
- Wfs1 (wolframin ER transmembrane glycoprotein): ISO from ClinVar PMID:11244483
- Zfp236 (zinc finger protein 236): ISO from ClinVar PMID:25741868

Further genes annotated to more specific terms (64):
- Nbas (NBAS subunit of NRZ tethering complex)
- Timm8a1 (translocase of inner mitochondrial membrane 8A1)
- Cdk13 (cyclin-dependent kinase 13)
- Zfhx4 (zinc finger homeobox 4)
- Cabp4 (calcium binding protein 4)
- mt-Nd3 (NADH dehydrogenase 3, mitochondrial)
- Myo7a (myosin VIIA)
- Tanc2 (tetratricopeptide repeat, ankyrin repeat and coiled-coil containing 2)
- Slc4a7 (solute carrier family 4 member 7)
- Pus7 (pseudouridine synthase 7)
- Pdzd7 (PDZ domain containing 7)
- Ush1c (USH1 protein network component harmonin)
- Kiaa0586 (KIAA0586 homolog)
- Atf6 (activating transcription factor 6)
- Tafazzin (tafazzin, phospholipid-lysophospholipid transacylase)
- Pde6h (phosphodiesterase 6H)
- Pde6c (phosphodiesterase 6C)
- Bdnf (brain-derived neurotrophic factor)
- Cib2 (calcium and integrin binding family member 2)
- Clrn1 (clarin 1)
- Diaph1 (diaphanous-related formin 1)
- Cdh23 (cadherin-related 23)
- Gnat2 (G protein subunit alpha transducin 2)
- Cnga3 (cyclic nucleotide gated channel subunit alpha 3)
- Ryr1 (ryanodine receptor 1)
- Cnksr1 (connector enhancer of kinase suppressor of Ras 1)
- Ndp (norrin cystine knot growth factor NDP)
- Ccdc40 (coiled-coil domain 40 molecular ruler complex subunit)
- Adgrv1 (adhesion G protein-coupled receptor V1)
- Ush2a (usherin)
- Cep250 (centrosomal protein 250)
- Opn1mw (opsin 1, medium wave sensitive)
- Pitx2 (paired-like homeodomain 2)
- Whrn (whirlin)
- Kif11 (kinesin family member 11)
- Cisd2 (CDGSH iron sulfur domain 2)
- Atp6v1b1 (ATPase H+ transporting V1 subunit B1)
- Arnt2 (aryl hydrocarbon receptor nuclear translocator 2)
- Tspan12 (tetraspanin 12)
- Prph2 (peripherin 2)
- Cacna1f (calcium voltage-gated channel subunit alpha1 F)
- Espn (espin)
- Psap (prosaposin)
- Hars1 (histidyl-tRNA synthetase 1)
- Cngb3 (cyclic nucleotide gated channel subunit beta 3)
- Hdac6 (histone deacetylase 6)
- Ush1g (USH1 protein network component sans)
- Arsg (arylsulfatase G)
- Ctbp1 (C-terminal binding protein 1)
- Col4a4 (collagen type IV alpha 4 chain)
- Prom1 (prominin 1)
- mt-Nd1 (NADH dehydrogenase 1, mitochondrial)
- Ppp1r15a (protein phosphatase 1, regulatory subunit 15A)
- Mmp1 (matrix metallopeptidase 1)
- Pcdh15 (protocadherin related 15)
- C20h10orf105 (similar to human chromosome 10 open reading frame 105)
- Prps1 (phosphoribosyl pyrophosphate synthetase 1)
- Fgfrl1 (fibroblast growth factor receptor-like 1)
- Dgkq (diacylglycerol kinase, theta)
- Hcn1 (hyperpolarization-activated cyclic nucleotide-gated potassium channel 1)
- Crx (cone-rod homeobox)
- Opn1sw (opsin 1, short wave sensitive)
- Fzd4 (frizzled class receptor 4)
- Otoa (otoancorin)
